GO term: isopentenyl-diphosphate delta-isomerase activity
Species: Rattus norvegicus
Database: Gene Ontology annotations
Description: Catalysis of the reaction: isopentenyl diphosphate = dimethylallyl diphosphate.
Identifier: GO:0004452
Synonyms: isopentenyl-diphosphate D-isomerase activity
Parent terms: is a intramolecular oxidoreductase activity, transposing C=C bonds
Aspect: molecular function
Evidence codes: IBA biological aspect of ancestor; IEA electronic annotation; ISO sequence orthology; ISS sequence or structural similarity; TAS traceable author statement

Genes annotated directly (4):
- Idi1 (isopentenyl-diphosphate delta isomerase 1): enables, TAS PMID:9228075; IEA; ISS; IBA; 1 more
- Idi2l3 (isopentenyl-diphosphate delta isomerase 2 like 3): enables, IEA
- LOC102550988 (isopentenyl-diphosphate delta-isomerase 2-like): enables, IEA
- LOC134482779 (isopentenyl-diphosphate delta-isomerase 2-like): enables, IEA

Genes annotated directly: enables, IEA; ISO (6):
- LOC134484812 (isopentenyl-diphosphate delta-isomerase 2-like)
- Idi2-ps1 (isopentenyl-diphosphate delta isomerase 2, pseudogene 1)
- LOC134482631 (isopentenyl-diphosphate delta-isomerase 2-like)
- LOC134482635 (isopentenyl-diphosphate delta-isomerase 2-like)
- LOC134482634 (isopentenyl-diphosphate delta-isomerase 2-like)
- Idi2 (isopentenyl-diphosphate delta isomerase 2)

Genes annotated directly: enables, IEA; IBA (4):
Idi2l2, LOC102551575, LOC120097764, LOC134482866
